Organism: Canis lupus familiaris
Source: Gene Ontology annotations
Aspect: biological process
Further genes annotated only to more specific terms: 326
Evidence codes: IEA electronic annotation

Genes annotated directly (2):
- DUSP10 (dual specificity phosphatase 10): involved in, IEA
- QKI (QKI, KH domain containing RNA binding): involved in, IEA

GO term: regulation of cell development
Any process that modulates the rate, frequency or extent of the progression of the cell over time, from its formation to the mature structure. Cell development does not include the steps involved in committing a cell to a specific fate.
Identifier: GO:0060284
Parent terms: is a regulation of cell differentiation
Regulates: regulates cell development
Child terms with annotated genes: positive regulation of cell development (165); negative regulation of cell development (94); regulation of eye photoreceptor cell development (2); regulation of skeletal muscle fiber development (8); regulation of neurogenesis (130); regulation of cardiac muscle fiber development (1); negative regulation of respiratory burst involved in inflammatory response (1); regulation of chondrocyte development (3); regulation of establishment of blood-brain barrier (1); regulation of endothelial cell development (11); regulation of cell maturation (10); regulation of hemopoiesis (173); regulation of intestinal epithelial cell development (1); regulation of cardiac myofibril assembly (1); regulation of type B pancreatic cell development (1)
